Disease: high molecular weight kininogen deficiency
Species: Rattus norvegicus
Database: Rat Genome Database disease ontology annotations
Description: A blood coagulation disease characterized by deficiency of high molecular weight kininogen but not of low molecular weight kininogen resulting in abnormal surface-mediated activation of fibrinolysis that has material basis in homozygous or compound heterozygous mutation in the KNG1 gene on chromosome 3q27.3. Both high and low molecular weight kininogen are encoded by the KNG1 gene.
Identifier: DOID:0111676
Synonyms: congenital high-molecular-weight kininogen deficiency; Fitzgerald trait; Flaujeac Factor Deficiency; HMWK Deficiency; total kininogen deficiency
Parent terms: is a autosomal recessive disease; is a Inherited Blood Coagulation Disease
Evidence codes: ISO sequence orthology

Genes annotated directly (2):
- Kng2 (kininogen 2): ISO PMID:7901207
- Kng1 (kininogen 1): ISO from CTD; ISO from OMIM; ISO from ClinVar PMID:17522339
